Drug habituation
Homo sapiens, DisGeNET, curated associations

UMLS: C0013170
Class: Mental or Behavioral Dysfunction

Associated genes (115):
- SLC6A4 (solute carrier family 6 member 4): score 0.35; CTD; 1 papers
- DRD2 (dopamine receptor D2): score 0.31; CTD; 1 papers
- FAAH (fatty acid amide hydrolase): score 0.31; CTD; 2 papers
- GRM5 (glutamate metabotropic receptor 5): score 0.31; CTD; 1 papers
- NPY (neuropeptide Y): score 0.31; CTD; 1 papers
- ADARB2 (adenosine deaminase RNA specific B2 (inactive)): score 0.30; CTD; 1 papers
- ATP1B1 (ATPase Na+/K+ transporting subunit beta 1): score 0.30; CTD; 1 papers
- CDH13 (cadherin 13): score 0.30; CTD; 1 papers
- CFTR (CF transmembrane conductance regulator): score 0.30; CTD; 1 papers
- CHRM2 (cholinergic receptor muscarinic 2): score 0.30; CTD; 1 papers
- CHRNA5 (cholinergic receptor nicotinic alpha 5 subunit): score 0.30; CTD; 1 papers
- CNR1 (cannabinoid receptor 1): score 0.30; CTD; 3 papers
- CYP2D6 (cytochrome P450 family 2 subfamily D member 6 (gene/pseudogene)): score 0.30; CTD; 1 papers
- DDX1 (DEAD-box helicase 1): score 0.30; CTD; 1 papers
- DNAH8 (dynein axonemal heavy chain 8): score 0.30; CTD; 1 papers
- DOCK1 (dedicator of cytokinesis 1): score 0.30; CTD; 1 papers
- DSCAM (DS cell adhesion molecule): score 0.30; CTD; 1 papers
- EHHADH (enoyl-CoA hydratase and 3-hydroxyacyl CoA dehydrogenase): score 0.30; CTD; 1 papers
- ETV6 (ETS variant transcription factor 6): score 0.30; CTD; 1 papers
- FHIT (fragile histidine triad diadenosine triphosphatase): score 0.30; CTD; 1 papers
- GRIA4 (glutamate ionotropic receptor AMPA type subunit 4): score 0.30; CTD; 1 papers
- GRIK2 (glutamate ionotropic receptor kainate type subunit 2): score 0.30; CTD; 1 papers
- GRM7 (glutamate metabotropic receptor 7): score 0.30; CTD; 1 papers
- INSR (insulin receptor): score 0.30; CTD; 1 papers
- AFF3 (ALF transcription elongation factor 3): score 0.30; CTD; 1 papers
- ABLIM1 (actin binding LIM protein 1): score 0.30; CTD; 1 papers
- MSRA (methionine sulfoxide reductase A): score 0.30; CTD; 1 papers
- MYO6 (myosin VI): score 0.30; CTD; 1 papers
- NRCAM (neuronal cell adhesion molecule): score 0.30; CTD; 1 papers
- OPRD1 (opioid receptor delta 1): score 0.30; CTD; 2 papers
- OPRM1 (opioid receptor mu 1): score 0.30; CTD; 1 papers
- PBX1 (PBX homeobox 1): score 0.30; CTD; 1 papers
- PDE1C (phosphodiesterase 1C): score 0.30; CTD; 1 papers
- PMAIP1 (phorbol-12-myristate-13-acetate-induced protein 1): score 0.30; CTD; 1 papers
- PRKCE (protein kinase C epsilon): score 0.30; CTD; 1 papers
- PRKCH (protein kinase C eta): score 0.30; CTD; 1 papers
- QSOX1 (quiescin sulfhydryl oxidase 1): score 0.30; CTD; 1 papers
- RAD51B (RAD51 paralog B): score 0.30; CTD; 1 papers
- SLC10A2 (solute carrier family 10 member 2): score 0.30; CTD; 1 papers
- SLC22A3 (solute carrier family 22 member 3): score 0.30; CTD; 1 papers
- EIPR1 (EARP complex and GARP complex interacting protein 1): score 0.30; CTD; 1 papers
- CSRP3 (cysteine and glycine rich protein 3): score 0.30; CTD; 1 papers
- BCAR3 (BCAR3 adaptor protein, NSP family member): score 0.30; CTD; 1 papers
- MKNK1 (MAPK interacting serine/threonine kinase 1): score 0.30; CTD; 1 papers
- PRPF4 (pre-mRNA splicing tri-snRNP complex factor PRPF4): score 0.30; CTD; 1 papers
- PIWIL1 (piwi like RNA-mediated gene silencing 1): score 0.30; CTD; 1 papers
- NRXN3 (neurexin 3): score 0.30; CTD; 1 papers
- AKAP7 (A-kinase anchoring protein 7): score 0.30; CTD; 1 papers
- CXCL14 (C-X-C motif chemokine ligand 14): score 0.30; CTD; 1 papers
- CHD1L (chromodomain helicase DNA binding protein 1 like): score 0.30; CTD; 1 papers
- SLK (STE20 like kinase): score 0.30; CTD; 1 papers
- FARP1 (FERM, ARH/RhoGEF and pleckstrin domain protein 1): score 0.30; CTD; 1 papers
- PATJ (PATJ crumbs cell polarity complex component): score 0.30; CTD; 1 papers
- ABCC4 (ATP binding cassette subfamily C member 4 (PEL blood group)): score 0.30; CTD; 1 papers
- KLF12 (KLF transcription factor 12): score 0.30; CTD; 1 papers
- PLA2R1 (phospholipase A2 receptor 1): score 0.30; CTD; 1 papers
- LIMCH1 (LIM and calponin homology domains 1): score 0.30; CTD; 1 papers
- SAMD4A (sterile alpha motif domain containing 4A): score 0.30; CTD; 1 papers
- XPO6 (exportin 6): score 0.30; CTD; 1 papers
- FKBP15 (FKBP prolyl isomerase family member 15): score 0.30; CTD; 1 papers
- SYNE1 (spectrin repeat containing nuclear envelope protein 1): score 0.30; CTD; 1 papers
- RHBDD3 (rhomboid domain containing 3): score 0.30; CTD; 1 papers
- TIAM2 (TIAM Rac1 associated GEF 2): score 0.30; CTD; 1 papers
- FAM184B (family with sequence similarity 184 member B): score 0.30; CTD; 1 papers
- CTNNA3 (catenin alpha 3): score 0.30; CTD; 1 papers
- CD274 (CD274 molecule): score 0.30; CTD; 1 papers
- NME7 (NME/NM23 family member 7): score 0.30; CTD; 1 papers
- POLR1D (RNA polymerase I and III subunit D): score 0.30; CTD; 1 papers
- SLC45A2 (solute carrier family 45 member 2): score 0.30; CTD; 1 papers
- MPC1 (mitochondrial pyruvate carrier 1): score 0.30; CTD; 1 papers
- CHCHD3 (coiled-coil-helix-coiled-coil-helix domain containing 3): score 0.30; CTD; 1 papers
- APPL2 (adaptor protein, phosphotyrosine interacting with PH domain and leucine zipper 2): score 0.30; CTD; 1 papers
- CCDC91 (coiled-coil domain containing 91): score 0.30; CTD; 1 papers
- PACS1 (phosphofurin acidic cluster sorting protein 1): score 0.30; CTD; 1 papers
- FRMD4A (FERM domain containing 4A): score 0.30; CTD; 1 papers
- WDR11 (WD repeat domain 11): score 0.30; CTD; 1 papers
- PARVA (parvin alpha): score 0.30; CTD; 1 papers
- MYO5C (myosin VC): score 0.30; CTD; 1 papers
- TENM2 (teneurin transmembrane protein 2): score 0.30; CTD; 1 papers
- GBA3 (glucosylceramidase beta 3 (gene/pseudogene)): score 0.30; CTD; 1 papers
- XYLT1 (xylosyltransferase 1): score 0.30; CTD; 1 papers
- CSMD1 (CUB and Sushi multiple domains 1): score 0.30; CTD; 1 papers
- CDCP1 (CUB domain containing protein 1): score 0.30; CTD; 1 papers
- PCDH15 (protocadherin related 15): score 0.30; CTD; 1 papers
- FAM184A (family with sequence similarity 184 member A): score 0.30; CTD; 1 papers
- ZNF385D (zinc finger protein 385D): score 0.30; CTD; 1 papers
- TTC21B (tetratricopeptide repeat domain 21B): score 0.30; CTD; 1 papers
- THSD4 (thrombospondin type 1 domain containing 4): score 0.30; CTD; 1 papers
- SEMA6D (semaphorin 6D): score 0.30; CTD; 1 papers
- CSRNP3 (cysteine and serine rich nuclear protein 3): score 0.30; CTD; 1 papers
- ZNF606 (zinc finger protein 606): score 0.30; CTD; 1 papers
- FHOD3 (formin homology 2 domain containing 3): score 0.30; CTD; 1 papers
- COLEC12 (collectin subfamily member 12): score 0.30; CTD; 1 papers
- LRMDA (leucine rich melanocyte differentiation associated): score 0.30; CTD; 1 papers
- RTL6 (retrotransposon Gag like 6): score 0.30; CTD; 1 papers
- HYCC1 (hyccin PI4KA lipid kinase complex subunit 1): score 0.30; CTD; 1 papers
- AGBL4 (AGBL carboxypeptidase 4): score 0.30; CTD; 1 papers
- ZNF804A (zinc finger protein 804A): score 0.30; CTD; 1 papers
- CADPS2 (calcium dependent secretion activator 2): score 0.30; CTD; 1 papers
- SLC2A13 (solute carrier family 2 member 13): score 0.30; CTD; 1 papers
- XKR4 (XK related 4): score 0.30; CTD; 1 papers
- CSMD3 (CUB and Sushi multiple domains 3): score 0.30; CTD; 1 papers
- ANO4 (anoctamin 4): score 0.30; CTD; 1 papers
- BPIFA2 (BPI fold containing family A member 2): score 0.30; CTD; 1 papers
- MACROD2 (mono-ADP ribosylhydrolase 2): score 0.30; CTD; 1 papers
- MPP7 (MAGUK p55 scaffold protein 7): score 0.30; CTD; 1 papers
- SPMIP5 (sperm microtubule inner protein 5): score 0.30; CTD; 1 papers
- LDLRAD3 (low density lipoprotein receptor class A domain containing 3): score 0.30; CTD; 1 papers
- OR51E1 (olfactory receptor family 51 subfamily E member 1): score 0.30; CTD; 1 papers
- C19orf18 (chromosome 19 open reading frame 18): score 0.30; CTD; 1 papers
- ZNF366 (zinc finger protein 366): score 0.30; CTD; 1 papers
- CERS6 (ceramide synthase 6): score 0.30; CTD; 1 papers
- HSPA12A (heat shock protein family A (Hsp70) member 12A): score 0.30; CTD; 1 papers
- TMPRSS7 (transmembrane serine protease 7): score 0.30; CTD; 1 papers
- C5orf63 (chromosome 5 open reading frame 63): score 0.30; CTD; 1 papers
